Curcuma longa: curated Gene Ontology annotations
Source: UniProt-GOA
Evidence codes: IDA direct assay

acyltransferase activity, transferring groups other than amino-acyl groups (molecular function, GO:0016747)
- CURS3 (Curcumin synthase 3): enables, IDA PMID:19622354
- CURS2 (Curcumin synthase 2): enables, IDA PMID:19622354
- CURS1 (Curcumin synthase 1): enables, IDA PMID:19258320; enables, IDA PMID:21148316
- DCS (Phenylpropanoylacetyl-CoA synthase): enables, IDA PMID:19258320

flavonoid biosynthetic process (biological process, GO:0009813)
- CURS3: involved in, IDA PMID:19622354
- CURS2: involved in, IDA PMID:19622354
- CURS1: involved in, IDA PMID:21148316; involved in, IDA PMID:19258320
- DCS: involved in, IDA PMID:19258320
